Organism: Homo sapiens
Source: MSigDB 2026.2.Hs, GO biological process

Members (368):
SNX10, TGFBR3, GLRX5, MIR222, KDM1A, HBB, PDE2A, ADIPOQ, H4C14, HLA-DRB1, HOXA7, EVI2B, PURB, BATF3, FTL, VPS33B, ERFE, SLC4A2, RIPK1, ATP6AP1, HAX1, CLPB, ZNF385A, PRKX, CBFA2T3,
TET2, PRMT1, CD81, PRKCA, TF, PRXL2A, SH2B3, TNFAIP6, GP1BA, TSPO2, FSTL3, VEGFA, PRDM16, AHSP, POU4F1, PTK2B, IL20, IL11RA, EIF6, TMEM64, C1QC, H4C3, MAFB, MEIS1, UFL1,
IRF7, TCTA, UCP2, LBR, POU4F2, ZFPM1, CCR1, UBD, TUBB1, OSTM1, MEIS2, GPR55, PF4, HBA1, MYB, EPHA2, LILRB3, HSPA1A, BRD1, CARTPT, LYAR, LIF, CLEC1B, OSCAR, MAPK14,
HCLS1, SRC, NEMP1, CD74, FES, HBE1, STAT5B, TFE3, PRMT6, RUNX1, TM4SF19, HSF1, MAF, RBM15, RASGRP4, BLVRB, KAT7, IGSF23, CDC73, FADD, CDK5RAP3, H4C12, ID2, NRROS, IL5,
SELENOW, EFNA2, IL20RB, TESC, OCSTAMP, KISS1, H4C1, BATF, TLR3, IL1A, JAGN1, SKIC8, EEIG1, TNFRSF11A, DMTN, IL34, HBZ, INHA, IKZF1, TIRAP, MYC, ANKRD54, IL1RAP, HBG1, GLUL,
P4HTM, FOXO3, MIR223, GATA2, KIT, INHBA, H4C2, RAB7B, IL6ST, TNF, QKI, INPP5D, GAB2, MXRA7, CNOT4, TLR4, CEBPB, NCOA4, LEO1, CTNNBIP1, TAOK3, LTF, SIRT1, GP9, PDE1B,
HSCB, BATF2, MIMS2, IL4, CASP9, MIR486-1, CIB1, PPP3CA, PIP4K2A, KCNQ1, HIPK2, CDKN2B, CEBPE, TGFB1, ANXA2, CALCA, LILRB4, KMT2E, GPR183, SPI1, H4C6, KLF13, CCR7, SLC1A5, H4C16,
H4C11, ZFP36, GP5, ALAS2, ZNF16, PRKDC, MED1, TNFSF11, ZBTB7A, IL15, PPARG, HEATR3, KLF1, THOC5, CTR9, APCS, ZNF675, LEF1, IL20RA, IFI16, PAF1, IGHE, EPO, MPIG6B, NCKAP1L,
IFNG, ATP5IF1, TLR2, EPAS1, SCIN, RPTOR, VPS54, UBA5, PRDX3, P2RX5, LYN, G6PD, DHRS2, H4C13, IREB2, MIR125B1, STAT5A, RARA, PARP1, RACGAP1, IL23R, MTOR, LRRC17, IL31RA, PIR,
ZFP36L1, MYH9, CCL19, TREM2, VPS33A, HOXA9, BAP1, BMP2, HIF1A, CSF3, SH3PXD2A, IL23A, CCL3, ARNT, CEBPA, CSF1, TRIM58, GPR137, ITGA9, PRTN3, IL11, JAK2, ABCB10, CSF2, ACVR1B,
CASP3, CDIN1, SLC25A38, CORO1C, SOCS1, TMEM178A, FLVCR1, KAT6A, KAT8, GPR137B, H4C8, IL1R2, H4C4, PITHD1, ARID3C, NPM1, FOXP1, MFHAS1, HBG2, IL12B, FARP2, HBQ1, MPL, PLEK2, SRP54,
CDC42, FTH1, CD4, MEF2C, TRIB1, SLC25A40, CEBPG, MIR145, TAL1, ISG15, DLK1, RCOR1, FBN1, FBXW7, MT1G, BMP4, KISS1R, FLNA, MTURN, F2RL1, GATA1, IL33R, IL1B, CDK6, LILRB1,
WDR1, HBD, ACTN1, PLA2G3, RPS19, SMIM1, DCSTAMP, IL17A, STAC2, H4C9, NEDD9, ZBTB16, APP, LDB1, HMGB2, HBM, FAXDC2, SLC25A5, TYROBP, GP1BB, ACVR2A, L3MBTL1, DYRK3, BGLAP, HSPA9,
NCOA6, RHEX, TFRC, H4C5, HOXB8, RPS14, HSPA1B, PTPN2, STAT3, CAMK4, RXRA, SNRK, THPO, ETS1, GATA3, NR3C1, HBA2, NBEAL2, IL33, NOTCH2, DUSP18, TRAF6, PPARGC1B, SIGLEC15, CFLAR,
TPM4, STAT1, CSF1R, CCN4, H4C15, GLO1, SBNO2, TGFBR2, ACIN1, MMP9, CASP8, UBASH3B, PTPRJ, HOXA5, ITGB1, PIK3CD, MIR221, CEACAM1

Gene set: GOBP_MYELOID_CELL_DIFFERENTIATION
myeloid cell differentiation
Exact source: GO:0030099
